Organism: Homo sapiens
Source: Harmonizome dataset DISEASES Text-mining Gene-Disease Association Evidence Scores
Set type: disease
Association: gene-disease associations from automated text-mining of biomedical literature
Measurement: association by text-mining

Genes (130):
- NCDN (neurochondrin)
- TBC1D9 (TBC1 domain family member 9)
- IHH (Indian hedgehog signaling molecule)
- XIRP2 (xin actin binding repeat containing 2)
- ACAN (aggrecan)
- RBBP9 (RB binding protein 9, serine hydrolase)
- SMR3A (submaxillary gland androgen regulated protein 3A)
- AMIGO2 (adhesion molecule with Ig like domain 2)
- GALNT13 (polypeptide N-acetylgalactosaminyltransferase 13)
- PTH2R (parathyroid hormone 2 receptor)
- WRNIP1 (WRN helicase interacting protein 1)
- GALNT15 (polypeptide N-acetylgalactosaminyltransferase 15)
- C4BPA (complement component 4 binding protein alpha)
- CLCN2 (chloride voltage-gated channel 2)
- SOX9 (SRY-box transcription factor 9)
- PHIP (PHIP subunit of CUL4-Ring ligase complex)
- AOAH (acyloxyacyl hydrolase)
- EHF (ETS homologous factor)
- NOTCH1 (notch receptor 1)
- IGF1 (insulin like growth factor 1)
- TBX5 (T-box transcription factor 5)
- GABRB3 (gamma-aminobutyric acid type A receptor subunit beta3)
- C1QC (complement C1q C chain)
- ACTG2 (actin gamma 2, smooth muscle)
- ERC1 (ELKS/RAB6-interacting/CAST family member 1)
- MMP13 (matrix metallopeptidase 13)
- FAF1 (Fas associated factor 1)
- ADAM2 (ADAM metallopeptidase domain 2)
- ELOVL2 (ELOVL fatty acid elongase 2)
- STRADA (STE20 related adaptor alpha)
- PAX1 (paired box 1)
- CUL4B (cullin 4B)
- POLE (DNA polymerase epsilon, catalytic subunit)
- COL2A1 (collagen type II alpha 1 chain)
- OGN (osteoglycin)
- GABRA1 (gamma-aminobutyric acid type A receptor subunit alpha1)
- COL9A3 (collagen type IX alpha 3 chain)
- F5 (coagulation factor V)
- STAG2 (STAG2 cohesin complex component)
- IVD (isovaleryl-CoA dehydrogenase)
- COL5A2 (collagen type V alpha 2 chain)
- OCM2 (oncomodulin 2)
- TLK2 (tousled like kinase 2)
- PTCH2 (patched 2)
- OCM (oncomodulin)
- HAT1 (histone acetyltransferase 1)
- C1QB (complement C1q B chain)
- COL9A2 (collagen type IX alpha 2 chain)
- MMP16 (matrix metallopeptidase 16)
- DFFB (DNA fragmentation factor subunit beta)
- LOX (lysyl oxidase)
- TRPS1 (transcriptional repressor GATA binding 1)
- FRY (FRY microtubule binding protein)
- COL6A1 (collagen type VI alpha 1 chain)
- COL10A1 (collagen type X alpha 1 chain)
- PDE4B (phosphodiesterase 4B)
- GJA5 (gap junction protein alpha 5)
- COMP (cartilage oligomeric matrix protein)
- POSTN (periostin)
- AZGP1 (alpha-2-glycoprotein 1, zinc-binding)
- NPTXR (neuronal pentraxin receptor)
- PPT1 (palmitoyl-protein thioesterase 1)
- PTH (parathyroid hormone)
- TRPC3 (transient receptor potential cation channel subfamily C member 3)
- TFPI (tissue factor pathway inhibitor)
- BAK1 (BCL2 antagonist/killer 1)
- FMOD (fibromodulin)
- ASPN (asporin)
- PTHLH (parathyroid hormone like hormone)
- CP (ceruloplasmin)
- MMP3 (matrix metallopeptidase 3)
- LAX1 (lymphocyte transmembrane adaptor 1)
- ADAMTS3 (ADAM metallopeptidase with thrombospondin type 1 motif 3)
- PEPD (peptidase D)
- HPR (haptoglobin-related protein)
- BMP2 (bone morphogenetic protein 2)
- RER1 (retention in endoplasmic reticulum sorting receptor 1)
- CEBPB (CCAAT enhancer binding protein beta)
- UBC (ubiquitin C)
- ALPG (alkaline phosphatase, germ cell)
- ALPP (alkaline phosphatase, placental)
- ALPL (alkaline phosphatase, biomineralization associated)
- RUNX2 (RUNX family transcription factor 2)
- RPS27A (ribosomal protein S27a)
- PROS1 (protein S)
- PTH1R (parathyroid hormone 1 receptor)
- MEF2C (myocyte enhancer factor 2C)
- ANGPTL4 (angiopoietin like 4)
- PIN1 (peptidylprolyl cis/trans isomerase, NIMA-interacting 1)
- F2 (coagulation factor II, thrombin)
- SERPINC1 (serpin family C member 1)
- BMP6 (bone morphogenetic protein 6)
- CASP6 (caspase 6)
- GLI3 (GLI family zinc finger 3)
- FGFR3 (fibroblast growth factor receptor 3)
- UBB (ubiquitin B)
- ADAMTS4 (ADAM metallopeptidase with thrombospondin type 1 motif 4)
- NCOA1 (nuclear receptor coactivator 1)
- LUM (lumican)
- RAC2 (Rac family small GTPase 2)
- BGLAP (bone gamma-carboxyglutamate protein)
- MTHFR (methylenetetrahydrofolate reductase)
- HSF4 (heat shock transcription factor 4)
- CCN2 (cellular communication network factor 2)
- LEF1 (lymphoid enhancer binding factor 1)
- CRP (C-reactive protein)
- PFN2 (profilin 2)
- EXT1 (exostosin glycosyltransferase 1)
- THBD (thrombomodulin)
- CTSB (cathepsin B)
- OR10T2 (olfactory receptor family 10 subfamily T member 2)
- TGFB1 (transforming growth factor beta 1)
- NOG (noggin)
- VCAN (versican)
- MPO (myeloperoxidase)
- SMO (smoothened, frizzled class receptor)
- F10 (coagulation factor X)
- IFI44L (interferon induced protein 44 like)
- TGFBI (transforming growth factor beta induced)
- APAF1 (apoptotic peptidase activating factor 1)
- HP (haptoglobin)
- LARS1 (leucyl-tRNA synthetase 1)
- COL1A1 (collagen type I alpha 1 chain)
- COL1A2 (collagen type I alpha 2 chain)
- CCN6 (cellular communication network factor 6)
- AKR7A2 (aldo-keto reductase family 7 member A2)
- IRF6 (interferon regulatory factor 6)
- SERPINE1 (serpin family E member 1)
- RNASEH2A (ribonuclease H2 subunit A)
- GBA1 (glucosylceramidase beta 1)

Gene list: osteochondrosis
An ischemic bone disease that results_in necrosis followed by regrowth in children and teens located_in bone. (Human Disease Ontology, DOID_8125)
